Compound: PD229163
Species: Homo sapiens
Database: Probes & Drugs

Targets (4):
- ALDH1A1 (aldehyde dehydrogenase 1 family member A1): biochemical pActivity 4.4
- TSHR (thyroid stimulating hormone receptor): biochemical pActivity 4.5
- HPGD (15-hydroxyprostaglandin dehydrogenase): biochemical pActivity 4.75
- KDM4E (lysine demethylase 4E): biochemical pActivity 4.55
